# PMC3305585-1477-5956-10-11-S2.XLS-Up-Down regulated-DOWN-REGULATED

Organism: Homo sapiens
Source: Enrichr library Rummagene signatures
Set type: gene sets mined from supplementary tables of open-access papers
Resource: https://rummagene.com/

Labelled up (42):
ACTN4, ACTRT1, ADSL, ALCAM, ALDH2, ANXA5, ANXA8, ANXA8L1, BID, CAPZB, CSK, EEF1G, EIF2B3, FSTL1, GNA14, GSTP1, HIBADH, HORMAD1, HSPA1L, HSPB1, IGBP1, IGBP1C, PCYT1B, PHB1, PIH1D1,
POLR3E, PRDX2, PRPSAP2, PSMC2, PSMC4, PSME1, PTER, RAB27B, RAB37, RGN, RNPEPL1, RRAS2, SERPINB5, TBCC, TPRG1, YWHAE, YWHAQ

Study: PMC3305585
